cores
Homo sapiens, Harmonizome dataset GeneRIF Biological Term Annotations

Set type: biological term
Association: gene-biological term associations from literature-supported statements describing functions of genes
Measurement: association by literature curation

Genes (23):
MAP1LC3A, PANK2, CAPN9, MTA1, CYREN, ACTA1, MCM3AP, MYH7, RUNX2, TGFB1, CDKN2B, CCDC78, CXCR4, PANK1, APOBEC3G, ACKR3, CAPN1, APOBEC3F, PANK3, MAP1LC3B, WNT5A, FXN, PIN1
